Organism: Sus scrofa
Source: Gene Ontology annotations
Aspect: biological process
Evidence codes: IBA biological aspect of ancestor; IEA electronic annotation; ISS sequence or structural similarity

Genes annotated directly (3):
- PIK3CG (phosphatidylinositol-4,5-bisphosphate 3-kinase catalytic subunit gamma): involved in, IEA; ISS
- PI4KA (phosphatidylinositol 4-kinase alpha): involved in, IEA; IBA
- PI4KB (phosphatidylinositol 4-kinase beta): involved in, IEA; IBA

Genes annotated directly: involved in, IBA (11):
- A0A5G2QKY7
- HYCC2 (hyccin PI4KA lipid kinase complex subunit 2)
- IP6K3 (inositol hexakisphosphate kinase 3)
- PIP4K2A (phosphatidylinositol-5-phosphate 4-kinase type 2 alpha)
- PIP4K2B (phosphatidylinositol-5-phosphate 4-kinase type 2 beta)
- PIP4K2C (phosphatidylinositol-5-phosphate 4-kinase type 2 gamma)
- PIP5K1B (phosphatidylinositol-4-phosphate 5-kinase type 1 beta)
- PIP5K1C (phosphatidylinositol-4-phosphate 5-kinase type 1 gamma)
- PIP5KL1 (phosphatidylinositol-4-phosphate 5-kinase like 1)
- TTC7A (tetratricopeptide repeat domain 7A)
- TTC7B (tetratricopeptide repeat domain 7B)

Genes annotated directly: involved in, IBA; IEA (8):
- ITPKC (inositol-trisphosphate 3-kinase C)
- HYCC1 (hyccin PI4KA lipid kinase complex subunit 1)
- IP6K2 (inositol hexakisphosphate kinase 2)
- PI4K2B (phosphatidylinositol 4-kinase type 2 beta)
- PI4K2A (phosphatidylinositol 4-kinase type 2 alpha)
- PIP5K1A (phosphatidylinositol-4-phosphate 5-kinase type 1 alpha)
- IP6K1 (inositol hexakisphosphate kinase 1)
- ITPKA (inositol-trisphosphate 3-kinase A)

Genes annotated directly: involved in, IEA (11):
- EFR3B (EFR3 homolog B)
- IMPA1 (inositol monophosphatase 1)
- IMPA2 (inositol monophosphatase 2)
- PIK3C2A (phosphatidylinositol-4-phosphate 3-kinase catalytic subunit type 2 alpha)
- PIK3C2B (phosphatidylinositol-4-phosphate 3-kinase catalytic subunit type 2 beta)
- PIK3C2G (phosphatidylinositol-4-phosphate 3-kinase catalytic subunit type 2 gamma)
- PIK3C3 (phosphatidylinositol 3-kinase catalytic subunit type 3)
- PIK3CA (phosphatidylinositol-4,5-bisphosphate 3-kinase catalytic subunit alpha)
- PIK3CB (phosphatidylinositol-4,5-bisphosphate 3-kinase catalytic subunit beta)
- PIK3CD (phosphatidylinositol-4,5-bisphosphate 3-kinase catalytic subunit delta)
- SMG1 (SMG1 nonsense mediated mRNA decay associated PI3K related kinase)

Further genes annotated to more specific terms (10):
- ATG14 (autophagy related 14)
- ATM (ATM serine/threonine kinase)
- BECN1 (beclin 1)
- FIG4 (FIG4 phosphoinositide 5-phosphatase)
- INPP4A (inositol polyphosphate-4-phosphatase type I A)
- INPP4B (inositol polyphosphate-4-phosphatase type II B)
- PIK3R4 (phosphoinositide-3-kinase regulatory subunit 4)
- PITPNC1 (phosphatidylinositol transfer protein cytoplasmic 1)
- PITPNM2 (phosphatidylinositol transfer protein membrane associated 2)
- UVRAG (UV radiation resistance associated)

GO term: phosphatidylinositol phosphate biosynthetic process
The chemical reactions and pathways resulting in the formation of phosphatidylinositol phosphate.
Identifier: GO:0046854
Synonyms: phosphatidylinositol phosphate biosynthesis; PIP biosynthesis; PtdInsP biosynthesis
Parent terms: is a glycerophospholipid biosynthetic process
Child terms with annotated genes: phosphatidylinositol-3-phosphate biosynthetic process (16); 1-phosphatidyl-1D-myo-inositol 4,5-bisphosphate biosynthetic process (5)
